BANP (Homo sapiens): relations recorded in MSigDB transcription factor motif sets

BANP has its expression controlled by EBF2; FOXA1; FOXN1; GTF3A; MEF2A; NRF1.